microRNA set: protein kinase regulator activity
Species: Homo sapiens
Database: miEAA, miRPathDB GO Molecular function mature

microRNAs (21):
- hsa-miR-181a-5p
- hsa-miR-451a
- hsa-miR-215-5p
- hsa-miR-4700-3p
- hsa-miR-1343-5p
- hsa-miR-6805-5p
- hsa-miR-422a
- hsa-miR-155-5p
- hsa-miR-1306-3p
- hsa-miR-1246
- hsa-miR-181a-2-3p
- hsa-miR-193b-3p
- hsa-miR-3692-3p
- hsa-miR-19a-3p
- hsa-miR-144-3p
- hsa-miR-639
- hsa-miR-93-3p
- hsa-miR-548e-3p
- hsa-miR-196b-5p
- hsa-miR-490-5p
- hsa-let-7c-3p
